Organism: Homo sapiens
Source: Enrichr library Elsevier Pathway Collection
Set type: genes taking part in a curated pathway
Resource: http://www.transgene.ru/disease-pathways/

Genes (41):
- NAPA (NSF attachment protein alpha)
- VPS26A (VPS26 retromer complex component A)
- PICALM (phosphatidylinositol binding clathrin assembly protein)
- GOLGA1 (golgin A1)
- GGA2 (golgi associated, gamma adaptin ear containing, ARF binding protein 2)
- STX6 (syntaxin 6)
- SNX4 (sorting nexin 4)
- STX12 (syntaxin 12)
- SMOC2 (SPARC related modular calcium binding 2)
- TGOLN2 (trans-golgi network protein 2)
- SNX1 (sorting nexin 1)
- PRKCD (protein kinase C delta)
- SNX2 (sorting nexin 2)
- GOLGA4 (golgin A4)
- CLINT1 (clathrin interactor 1)
- DNM2 (dynamin 2)
- PACS1 (phosphofurin acidic cluster sorting protein 1)
- RAB9A (RAB9A, member RAS oncogene family)
- VAMP4 (vesicle associated membrane protein 4)
- ARF1 (ARF GTPase 1)
- STX16 (syntaxin 16)
- CPD (carboxypeptidase D)
- M6PR (mannose-6-phosphate receptor, cation dependent)
- PLIN3 (perilipin 3)
- STX5 (syntaxin 5)
- YKT6 (YKT6 vesicular SNARE protein)
- VPS35 (VPS35 retromer complex component)
- BET1L (Bet1 golgi vesicular membrane trafficking protein like)
- EEA1 (early endosome antigen 1)
- VPS29 (VPS29 retromer complex component)
- VPS26B (VPS26 retromer complex component B)
- GOSR1 (golgi SNAP receptor complex member 1)
- DNM1 (dynamin 1)
- ARFRP1 (ARF related protein 1)
- RAB5A (RAB5A, member RAS oncogene family)
- FURIN (furin, paired basic amino acid cleaving enzyme)
- VTI1A (vesicle transport through interaction with t-SNAREs 1A)
- RASGRP3 (RAS guanyl releasing protein 3)
- GGA1 (golgi associated, gamma adaptin ear containing, ARF binding protein 1)
- IGF2R (insulin like growth factor 2 receptor)
- NSF (N-ethylmaleimide sensitive factor, vesicle fusing ATPase)

Set: Golgi to Endosome Transport
